positive regulation of natural killer cell activation (GO:0032816)
Homo sapiens, miEAA, GO Annotations indirect mature

microRNAs (16):
- hsa-miR-4284
- hsa-miR-26b-5p
- hsa-miR-16-5p
- hsa-miR-3614-3p
- hsa-miR-103b
- hsa-miR-21-5p
- hsa-miR-10a-5p
- hsa-miR-221-3p
- hsa-miR-6511b-3p
- hsa-miR-155-5p
- hsa-miR-192-5p
- hsa-miR-30a-5p
- hsa-miR-6511a-3p
- hsa-miR-4705
- hsa-miR-193b-3p
- hsa-miR-215-5p
